Organism: Homo sapiens
Source: Harmonizome dataset Pathway Commons Protein-Protein Interactions
Set type: interacting protein
Association: protein-protein associations from low-throughput or high-throughput protein-protein interaction data
Measurement: association by data aggregation

Genes (3):
ATXN1, RYK, TNKS2

Gene set: FAT4
FAT atypical cadherin 4. The protein encoded by this gene is a member of the protocadherin family. This gene may play a role in regulating planar cell polarity (PCP). Studies in mice suggest that loss of PCP signaling may cause cystic kidney disease, and mutations in this gene have been associated with Van Maldergem Syndrome 2. Alternatively spliced transcript variants have been noted for this gene. [provided by RefSeq, Mar 2014] (NCBI Entrez Gene Database, 79633)
Link: http://www.ncbi.nlm.nih.gov/gene/79633
